Organism: Homo sapiens
Source: ChEA3, GTEx co-expression library
Content: the 300 genes whose expression follows the factor's most closely across GTEx samples

Co-expressed genes (300):
PTH, GCM2, CASR, GPR32, TMC3, SYCP2L, BSPRY, DNAH11, CCDC86, KL, NLRP5, CHGA, GRM7-AS2, TINF2, PLSCR5, KIF13B, LINC00886, SYT12, DMRT2, RNF217, PRICKLE2-AS1, PVALB, LINC01085, ICE2, MIR4493,
DMRT3, PCDHAC1, TMEM184C, SLC71A2, KANSL1L, GCNT1, ESPNP, ATP6AP2, COG2, MAFB, PDRG1, MCIDAS, RNF217-AS1, SLC17A5, VDR, EPHA1, RAPGEF5, LINC00994, PTCH2, KLHDC7B, ACSL3, TRPM7, ARFGEF2, HMCES, LINC01814,
GATA3-AS1, SGK1, LAPTM4B, ADGRG2, SLC36A1, RAB6D, ID2, SFXN2, SSC4D, USP17L8, SACS, TBX1, WDR86-AS1, ADTRP, SLC7A8, EI24, CAPG, STXBP5, LINC01213, SLC16A11, TECR, ACTR3C, OR7C1, OSBPL3, SIX1,
LINC02287, RASAL1, ANXA7, GLRA4, LZTS1, TMEM116, SIX4, EFCAB14, PLA2G4A, CD109, NUCB2, CBR3-AS1, HMGXB3, FOXO6, PKIA-AS1, GAREM2, OR7E91P, CLEC2L, PPFIBP2, CD226, HCAR1, OR7A5, ILDR1, INPP5J, CD9,
MYBPC2, IGDCC3, SPDYE2, ALDOA, PIGH, PSMD1, ALX3, PXMP4, MYO3B, SPINT1-AS1, POU2AF2, SLC7A2, TMEM221, GATA3, RGL3, RXRA, MSX2, FBP2, P2RY2, WDR86, MAF, POU2AF3, PHKA1, OR5D14, CNKSR1,
PTDSS1, H19, ATP5F1B, RALB, TSTD1, PBX3, CISD1, PTN, RBBP8NL, RNF121, MIR659, TMED4, ATP1B1, PCDHAC2, KIF16B, PAX9, GPR157, MED14, ATP1A1, PRKAB2, DENR, FHIP1A, STIM1, EIF4G1, SNORD116-13,
STEAP3, SLC71A1, MIR556, DOP1B, SLC29A2, GSTM1, EPN3, LINC01701, ERMP1, TRAPPC9, TDRKH, MIR1301, SLC33A2, ERBB2, LINP1, C11orf52, ABTB3, PLXNA1, GTF2IRD1, KCNJ2, LYPLA2, MIEF2, FIGNL2, TNNI2, SLC35A4,
CLINT1, APEH, ATP5F1A, MIR3936, VPS52, KIAA1217, NEDD8, LINC01607, EIF2B3, MIRLET7I, ZNRF1, MILIP, CNNM2, FAM13A, PHTF2, LINC00605, PAQR4, PRRG2, ZNF672, FAM66E, SEC24C, NMRK1, GSTP1, OR10AC1, TRIM72,
DLG5, MNAT1, PPIL2, ZDHHC5, XIST, TMCO4, NAA20, OGDH, RHPN1-AS1, METTL18, SPPL2A, PIGO, CD46, ZNF69, NAA40, MRPL40, STT3A, UBA1, ENDOG, SDHAF4, CLCNKA, TMEM161A, PROM2, MYLK2, TNNT3,
N4BP3, SAMM50, MYL1, EIF2B2, CHRNA4, PCDHA13, MIR4737, SYK, KLHL14, PCNT, USP19, HECTD1, ATOSA, TNNT1, MACROD1, ITPR1, BCKDHA, KCNA7, PPP1R27, EZR, ENO3, ACTA1, THAP4, CA8, NAALADL2,
ZNF440, SMTNL2, REPIN1, PCBD2, PRDM4, HERC1, MTFR1L, TNNI1, RAPSN, WWP1, TOM1, KCNJ16, OBSCN, PERM1, LYPD6, SAR1B, PIK3R4, AFG3L2, MYOZ1, SCYL3, TRIM7, FASTK, PNPLA4, LRTM1, HADHA,
ODAD3, MYOT, POLR3B, VPS4A, MIR1-1HG, FEM1A, SCAMP2, KLHL40, TARS2, MAFA, DDB1, FAM86C2P, SERBP1, EML2, RREB1, CKM, MYOD1, SYPL2, JSRP1, PYGM, DENND2C, COX8A, DHRS7B, NDUFV1, PTPN23

Transcription factor: PAX1 (paired box 1)
